Gene list: Lobule II, granular layer
Species: Mus musculus (genes given as human orthologs)
Database: Harmonizome dataset Allen Brain Atlas Adult Mouse Brain Tissue Gene Expression Profiles
Set type: tissue
Association: gene-tissue associations by differential expression of gene across tissues
Measurement: gene expression by in situ hybridization

High expression (997):
HECA, MAB21L4, LRRC71, SLC35D2, NRG3, ARRB1, SLAIN2, CARD6, CDC42BPA, FOXA2, EEF1AKMT1, PRPF38B, UBE2L3, DNALI1, OPTC, TBC1D32, RELA, ETFA, BHLHE23, SERF2, THEM4, PIGC, RELN, OR9A2, ALS2,
ASTN2, ZNF445, TMEM94, RFX4, IK, BMP1, GRIA4, UAP1L1, FAM167A, C6orf118, CCDC28B, ZNF394, PHC2, DCAF6, ZNF799, CDH22, GPR55, SYNE1, NR1I2, APPL2, SLC2A1, OPN3, KITLG, B3GNT5, VIM,
KCNG2, MTCL1, AQP4, ACOT2, KDM2B, RBFOX2, ITGA8, TM4SF1, CKAP4, DUSP10, ABLIM1, TUBB3, CRHR1, NAA16, PCDHA13, MANBA, TTLL10, MLST8, MIS18BP1, CORO2B, DRG2, RNF19B, ZDHHC14, CXCL14, RASSF9,
CCDC191, PTCHD1, GPR37L1, NREP, PHF10, RTP2, FOXK2, NAT8B, CXCR1, WDR54, FOXP4, FNIP2, DBI, IFT70B, LRIG1, VMAC, MRPL9, RICTOR, GRIN2C, CEP126, PCDHGA6, HIPK1, RHOU, CYTH3, DUS3L,
MMP24, PDHX, KCNN3, ST8SIA5, NLRP10, C2orf81, AFF1, PRKG1, CDK5RAP2, SLC20A2, PAQR6, PPFIA1, PITPNM1, NAV2, PDE5A, PLTP, MYORG, OR10S1, ALPK2, APH1B, PTCHD4, ZNF780B, PCBP4, GRM4, SAT1,
TMEM47, PYGL, RDH11, NLRP12, CDK17, LHPP, CFAP126, ZNF180, MRPL49, DIRAS2, TEX261, LHX1, RAD9A, CFAP161, SPAG8, ITPRIPL2, IGFBP5, SELENON, FSHR, ZNF142, B3GALNT2, KNDC1, TTC21A, GPR180, NFKBIL1,
CCNK, SNRNP200, KLF8, ANKLE1, DYTN, GJA1, SPINT1, TNFSF8, SELENOS, RO60, RAG2, HSD11B1, GPR63, CFAP54, MIEF1, CHML, EMC7, ZDHHC18, SPSB1, CNR1, SLC41A3, CYP4F2, CLCN7, DIPK2A, CLDND1,
FFAR2, C20orf96, PPP1R17, SAYSD1, TTC16, FAM78B, DNAH12, SPRY3, THSD7A, PPP6R1, DNAH6, CRELD2, GAREM2, NIPSNAP1, TRPC3, PEX13, TMEM201, LAMTOR3, NTM, ANKRD52, SFR1, ANKUB1, CCL11, IDE, SLC4A4,
IER3IP1, ARHGAP31, POLR3K, SHMT2, ABCD3, UQCR10, CALHM2, FAM107B, CA8, STYXL2, RNH1, TMEM64, ARHGAP5, SRL, COL18A1, RAB5C, COL27A1, PPP6R2, LRRFIP1, FAR2, CASQ2, FAM107A, CRTAM, PTPRZ1, COXFA4L2,
TST, EFHB, MEX3C, CSRP2, FAM117A, NWD1, CFAP91, TTLL5, LIG3, SLC25A18, THRAP3, PREX2, DCUN1D5, SLC6A1, CBLL1, MOS, ZIC1, ANKEF1, KCTD18, P2RX4, ITPKB, WIZ, PHC3, H4C16, SLC35C1,
RARRES2, LGR4, TSPAN11, MRGPRG, ARMC2, DLL4, FBXO33, DCK, NUP153, RADIL, ITFG2, TAF9B, GDF10, CATSPER1, POLE4, TMEM107, GGCT, PSD2, ATP2A3, DAO, PDCL, CTHRC1, ZEB1, ETNPPL, ATP1A2,
NEUROD1, CBLN1, PLA2G7, PPTC7, EDNRB, WWTR1, OPRD1, DCHS1, FGD3, VWA3A, CAPN15, KRABD3, DAP, HOMER3, UBXN10, GNG13, NPAS3, ASCC1, TRMT9B, SBK3, MDH1B, CYP20A1, PSORS1C2, LAPTM4B, ICMT,
DLEC1, LURAP1, STK36, CA9, A2M, WDPCP, RHCG, MRPL53, QRSL1, MYO10, CCDC137, CCDC17, CALU, SLC9A3, LRP8, TLE6, PCM1, BTG1, RMDN3, SLC16A9, SMG1, LOC100507656, GDPD1, SEC61A1, WDR38,
PAXBP1, PATJ, GTF2E1, EDEM3, DCDC1, FOXO3, KRT84, CABCOCO1, CAPN10, CCL28, NSL1, SVIL, STRIP2, PDRG1, DEGS1, TMEM44, ARHGEF37, HPCAL1, HBEGF, RNF213, ATXN7L1, DDX3Y, CD9, PLPP6, GRIK2,
CDH15, UCN, TMEM61, KCNA6, MPZL1, SYNDIG1, SMAD9, CDC42EP4, CADM3, HHEX, NOXRED1, ADGRG6, TSPAN9, CLU, CACFD1, HES3, ANO6, SLC1A3, PLXDC1, MSI1, PTPRR, PHAX, CCDC97, SMARCC2, FGF7,
INTS6, GAPT, PTPN13, SLC35D1, ZNF219, DARS1, MPEG1, CHN2, ELF3, PES1, FXYD4, ARAP2, GRIN1, C1orf21, TMX3, SAMD8, RBL2, FAAP100, EPPK1, ZBTB46, HEPACAM, THOC2, LCAT, DNHD1, TTC29,
AMER3, PTPRM, PCDHAC2, CEP72, KRT27, RAG1, TBX3, HEATR5A, SEPTIN2, CCDC180, SPAG16, CBLN3, CAPSL, TMEM204, CCL1, RXYLT1, PPM1B, PLEKHD1, RABEP1, ATP1B2, TMEM41A, PCSK6, DUSP11, HCN4, SMOX,
C22orf23, CEP85, SKI, IL16, BZW2, KMT2A, HOPX, RAB34, TEKT1, GFOD1, KCNT1, GRID2, DGKD, TIMP4, PKP3, STRN3, METRN, PGCKA1, EXOC6B, LGI4, ERC1, GIT2, MTSS1, PCDHGA3, INPP4A,
NEXN, TMC5, SLC25A40, AK7, CEP76, PHF2, ITGA3, MTMR4, ODF2, KCNK10, KRT76, MIA3, TJP2, CLDN5, KIT, RAF1, FAM216B, APOO, PTGER1, NCOA1, SMC3, PEPD, C5orf63, SRD5A3, STK17B,
PRAG1, PDP2, ITGB1BP1, RNF166, TMEM89, HELT, RP2, LRRC43, ETV1, TRIM40, PIGG, THEMIS, HERC3, ELMOD3, DIPK1B, CHFR, TMEM33, PTCHD3, CERK, E2F1, RNF112, SPTB, CFAP300, LFNG, MAF1,
DNAJC4, PPT2, HK2, SMARCD2, MYO7A, DPP6, CD46, HTR1B, INTU, PAPPA2, UBR7, ZNF521, ACSBG1, RPRD1B, FRMPD4, COL5A3, ZFC3H1, ETFB, SMC1A, HIF3A, NYAP2, NAAA, PRDM16, MYO1E, GLDC,
PROK2, HUNK, INTS11, CCL3L3, HIPK2, AKT2, KCTD2, SRGAP3, MCC, ID4, ITGB8, EML5, POGK, SNRK, SLC1A6, ABHD3, GFM2, SYBU, POLR1B, NRG2, SPATA18, TTLL8, DGUOK, DNAH9, H2BW2,
S100A13, WASHC4, DHX29, STK39, LRRC18, CA12, ZIC2, CNOT9, CHD7, PCP2, PSPC1, MTUS1, DACH1, SEC31B, TSPAN8, LXN, MAP3K19, PTPN22, PMM2, CDK2AP2, EN2, INPP5E, FHL1, PRELP, ASPH,
GALNT13, GJD4, CCDC116, MKRN3, TMEM145, ZNF778, CNN3, RGS5, PPP1R10, MYEF2, LRRN4, TMEM109, ST3GAL2, C4orf17, LINGO3, TM2D2, HTRA1, PTPRB, KRT75, PIWIL4, HSPA14, PCDHGC3, DUSP5, SIX2, BRPF1,
PIGK, MTHFD2L, GSAP, BET1, ZNF3, PAGR1, CFAP141, H1-0, POFUT2, SLC22A4, SPATA25, PATL1, ARAP1, CD63, PIGB, BCAR1, CSDC2, OGG1, GRM1, PCDHGB3, RPTOR, RGS8, UMOD, SERINC2, BOC,
MPP3, SFXN4, PVALB, FAM47A, CFAP43, TPH2, TFCP2L1, NCOR1, CEP295NL, MBD5, BTBD1, ZNF641, CCDC90B, TMED10, DGKZ, GATA5, STAC, ARK2N, SNAPC4, GABRG2, TLNRD1, ENKUR, PPAT, WSCD2, MAMDC2,
MAST1, PCSK4, MRPL16, CRIP3, SVEP1, CDKN1A, MYOG, UBXN11, RSAD2, PUM2, DNAJC3, ATAD5, LIN54, GSKIP, PARP4, DAND5, RAB43, TMA7, IER3, SNAPC3, CHERP, TUBGCP4, SLC27A1, VWCE, C8G,
NTN1, VCF1, KCNC1, PRDX6, TMEM135, SPATA4, GLB1, NHSL1, ST3GAL6, RIMS1, SURF4, BCAR3, EHD2, CDKN1B, INPP1, ARFGAP1, ZNF775, ZMAT3, TULP3, VWA3B, CFAP157, TPRKB, ARHGEF39, SFXN5, CABP4,
FGF4, JUP, LRCH1, ESM1, PCDHA2, OR1L8, DSCC1, KCNIP1, VPS13B, EXOSC1, GPRC5C, STOML3, IPO5, GPC6, PPP1R16B, TRIM10, AKNA, PFKFB4, LATS2, RHOD, GFRAL, SPECC1, EXPH5, PPARGC1B, MXRA8,
EPAS1, MAPK15, ALPL, ATP5MC1, BTBD3, ITGA7, ARFIP1, GSPT1, NKAIN4, MIER1, SPARC, HAUS5, TOB1, RGMA, RHOT1, CCDC78, HECTD4, MIA, FLNA, INCENP, UBASH3B, LPO, PCDHAC1, C1orf198, ACKR1,
SESTD1, TMEM212, PDLIM4, DNER, ZNF567, TNIP3, ZFP36L1, MRPS25, RDM1, PAK2, WNT3, MRGPRX4, SMPDL3A, EBF1, CBFA2T3, NXT2, MPV17L2, TRMT13, WLS, TRIL, MAPKAPK2, SSB, ARHGAP26, GNA13, BMPR1A,
CREG1, CHGB, LRRC8C, MLPH, ZFPM2, SGPL1, SAXO4, IGHMBP2, SERPINB2, KCNIP4, CNTLN, GALM, TTLL4, PIM1, ACAA2, MRPL35, AP3M1, CDHR4, EBF2, MYO3A, PLPBP, RNF43, DPF3, RPS17, OMD,
FCGBP, GYG1, PLCH2, TLN1, DYNLRB2, ADIPOQ, SCGN, DGKE, TRAP1, CIDEA, COA4, PRSS57, DPP10, PCDHB1, MYBPC1, LRRC46, ZNF687, SLC35E4, SCFD1, ITCH, NALCN, MRTFB, TREML1, MFSD12, PLA2G2F,
PWWP2A, DSG2, PSMB9, MAPKBP1, SLC9A5, CACNA2D2, PHF3, DIDO1, TTLL3, ZNF346, CKAP5, CACNA1G, RPSA, PAX6, TUT4, STARD5, TLE3, ACTBL2, IGLON5, PCDHGA5, PYCR1, WHRN, LIN28A, STEAP2, PTPN9,
MTCH2, SHISA6, JRKL, CR2, DNM3, C2orf68, KRT81, PDE1C, PGC, AP2A1, COL5A1, PDE9A, CORIN, SCNM1, CELF4, ZNF865, PIEZO1, TSPAN31, VPS26B, SON, PLXDC2, PTX4, PCDHGA1, CYP27A1, G6PD,
PRKG2, SLFNL1, SLC2A2, ZNF518B, MUC6, VAPA, AP1AR, PI16, B3GNT4, RIMS2, MAX, VAMP3, LSMEM1, ATP13A2, AUTS2, VLDLR, GRAMD2B, CFL2, MLLT6, CDH18, PAQR5, SH3GL1, SLC15A3, MPLKIP, PROKR1,
C16orf78, DRC9, RGL3, OR5AR1, ACTL6A, VPS9D1, HYLS1, DMRTC2, SEMA3A, APLP2, FHAD1, RPH3A, PROP1, PLEKHO2, KRT39, ADCY1, TRIP6, ZNF266, ARHGAP20, MAVS, EFCC1, OPA3, ZNF688, PSCA, VHL,
OR51I2, PSEN2, PSMB6, RNF41, SYTL3, IFT43, PDIA4, RHOBTB3, INPP5A, TTC12, CCDC88A, TSKU, MAP4K1, OPTN, FAM185A, WDR20, THOC7, TTLL9, GM2A, MAPKAPK3, FBXO27, PALS2, PITPNM3, DRC11, TAF6,
SLAIN1, PORCN, PPP4R4, ACER1, ZIC5, TTC24, TINAGL1, PTAR1, IL7R, CFAP100, CLMN, ODAD1, TMEM139, TSPAN15, TBC1D4, RORA, APEX2, VSIG1, TMEM69, SYT12, TMEM74, TRIM3, UBN2, CBFB, TOMM40L,
FRRS1L, FMC1, KRT80, RTEL1, TMEM151B, CCNT2, LOC100506944, NODAL, LRRC20, SYNE2, CTBP2, GLI1, TOLLIP, KLHL9, SYT1, FADS2, SERPINH1, KRT40, GREM1, SCN2B, SLC7A8, ID2

Low expression (596):
PRR5, HES5, GLP2R, FSCN2, GKN1, MFAP2, PGM2, SLC12A9, POC1A, SIRT3, NOL3, DNAJC8, DENND4A, PPFIA3, CCS, PDE6A, ALPK1, TDRD3, NMUR2, HTR2A, CPLANE2, RFC4, PITX3, HERC6, NARS2,
UPP2, HGFAC, CASTOR1, C11orf24, CST5, FGL1, CRISPLD1, FAM241B, DDI2, TGFBRAP1, N4BP2L1, SGK2, HOXA4, CWC25, S100G, WDR91, YPEL3, PCGF6, CXCL17, PHF23, ANKRD11, TYK2, RABGAP1L, ALDH1B1, EBP,
GGA2, MAP3K11, CTNNBIP1, TERB1, C14orf39, NT5DC2, GRHPR, CREM, CSK, PKN1, DR1, EZH1, CCNC, C1orf54, IL18BP, HARS2, FBXO32, ASCC2, SPMIP9, ASPDH, PFDN1, CRYZ, HTR3A, BSPRY, FAM174C,
RBM19, PRICKLE2, IL27, HNF4A, TRH, SPATA19, MBL2, BHLHA15, ARPC5, SH3BP1, CCR5, EIF4EBP2, ATXN7L3B, RNASEH2B, TNPO3, NPAS4, FUCA2, KHDRBS3, ASTE1, TCL1A, ST7, ARHGEF1, WDR45B, GSTM3, MTERF2,
UGT1A3, PPIP5K2, MSH2, POU2F2, YIPF4, GAL3ST1, MIXL1, LAT2, LRRC66, IRF2, CST9L, HSD17B13, WDR12, NUDT15, OR8H1, ARL5A, ADAT1, SLC9A1, F10, TLE4, NXNL1, TUBA1B, MCEE, RIMBP2, CDK20,
BID, SORCS2, F2, TANGO2, HIC1, ZNF366, GLIS2, H2BC10, ARL4D, FEZF2, PLEKHA1, ARC, FGFBP1, NMT2, CAMK1G, G3BP2, MYH11, SEPTIN14, SLC1A1, DKK2, STRIP1, RAB27A, USP37, POFUT4, RGS7,
SYN1, DISC1, LINGO1, PPM1E, GRPR, VPS37C, VTA1, VILL, SERPINA12, LRRIQ4, ARHGDIA, EXTL1, CXorf65, USP1, STXBP6, HDAC1, ADD2, ENAH, NUDT9, HDAC5, RAC2, LRRC25, THBS3, MAGEB16, ALDH3A1,
RETSAT, HOGA1, RLN3, NDUFS6, TERF1, ADGRG2, PTF1A, CDK19, CDHR2, SDHAF2, MCM6, NOL12, ADRB1, FXYD5, GPR84, ASH1L, MESP1, SH3BP5L, GRIN2B, RBP4, NMD3, XPO7, FCHO2, LYZL1, PPP1R21,
SLC35G6, EP400, DDHD1, GFI1, CSNK1G2, GPR155, HOXB4, NFYB, BCKDK, CLTA, UNC45A, NECAB2, INSYN2A, NLE1, BAX, DEFB116, BPGM, TIPIN, FHL2, GNL1, ACO1, RPL13A, SLC35B3, AP5M1, GIT1,
ENTPD7, DERL2, DTYMK, NFXL1, F11R, DNAJC13, TSC22D2, CD4, IMP3, TOR1B, TSLIG3C, EIF6, PSMD10, AMOTL1, FLYWCH1, ENTPD1, SFXN2, NT5C1B, TCEAL9, SBNO1, KRCC1, RGS19, FBP1, BIN1, L2HGDH,
CD5, NUCB2, CETN2, NDNF, ALX3, MS4A6A, DPY30, TMEM258, PACS1, APC, AP2S1, BAIAP2L1, NUP58, SNRNP27, ATP12A, PNMT, CZIB, PDLIM1, ICAM2, MTHFD1L, CCN3, REXO2, LOC102723545, SLF1, LANCL2,
SERPINA10, SMURF1, PAK3, PRSS23, SLC22A17, SASS6, POLR2C, EIF3A, CLEC4A, ULK3, NUDT1, AMACR, SEC61A2, ARFIP2, BEND7, SLC19A2, DLGAP3, RAB38, ALG9, YME1L1, DOK3, ZSWIM6, IQCJ, ERLIN1, ARHGAP24,
DKKL1, NEK6, MMS22L, UNC5A, PRMT9, CRK, NSUN2, CARD11, ANKRD13C, GPR61, PEX3, POMGNT2, DSG1, LIG1, IL17D, GNE, EFHD2, AP4B1, ATG4A, PHKA2, WDR47, HSD17B2, SLIT3, LMO7, PTH2R,
MLLT11, PCYOX1, GSTM4, SULT1B1, EEFSEC, DHH, ZSCAN20, RNF151, UFL1, NCKAP1L, LEPROT, KERA, PLXNA2, VRK2, TRAM2, ASB11, LOC100130301, NVL, GPRIN3, HACD2, MTMR6, OSBPL10, EIPR1, FAR1, ZFYVE1,
ARPC1A, FNBP4, HACE1, PTPDC1, FAM111A, CARM1, ATG10, ZFAND2B, FLJ22184, SIRPB1, BCDIN3D, CD96, BOP1, SLC25A30, CCDC82, PARP3, CCDC136, MRTO4, ASPHD2, ITGB3, SESN2, TRPC4, LDAF1, CAMTA1, ITPRIP,
SLC45A3, INTS10, CARF, RBCK1, KHK, FOSL2, PTBP3, TOR1AIP2, PFN2, ARPP21, CEP290, FAM171A2, AXIN2, CXCL13, PFDN2, PDE4A, GLIPR2, BNIP3L, TFPT, AKAP13, STUB1, TMEM9, TEX28, DHRS1, CCNB1,
SPTBN1, GABRB3, POLR2K, ARHGEF25, FGD2, EIF3B, METTL14, MAT1A, BTRC, ATG16L2, TMEM120B, ACTL6B, ATL1, FAF1, ACBD6, SYTL5, GBP7, RSPH6A, MMP20, HOXD8, CD302, PIP4K2A, FAM161B, ADCK5, RCC1,
ARHGAP1, CPT1C, ARF5, HABP2, CCDC182, PSMA7, CRTAC1, SYPL2, SCN4A, GPR45, RIOK3, TNFAIP6, CPA6, RGS4, GALNT11, HHIPL1, CCL21, RSAD1, FLI1, MMP19, SWI5, EVI2A, BCL2L2, ABCB6, MFAP5,
FAM171B, KCNMB3, PCGF5, NSMCE3, FAM110A, ABCD1, TMEM125, KIF2C, MED7, ZC3H14, OLFML2B, ANTXRL, LITAF, COQ10B, CSNK1E, INF2, VN1R4, RRP9, TBC1D14, NUP42, DCAF17, MED4, KLHL21, TGFB1I1, AKAP1,
TOR1AIP1, RALGPS2, GNRHR, BNC1, PLA2G15, RPS27L, TMEM39B, KLHL10, MYH4, ASIC4, REEP3, GJB4, GDPGP1, CHRNA3, RPS15, EPO, PCDH10, CDRT4, RTN2, PRKCI, CAMKMT, TK1, HLA-DQA1, TRMT5, NR1I3,
NMT1, ERN2, AHRR, DCXR, CACNG8, FAT3, NUFIP1, RAB9A, HSH2D, KASH5, CARHSP1, SH3BP4, TXNRD2, DDX27, CEP63, OR4Q3, FSCN1, SSBP2, SRPK3, CD2BP2, TBCB, PTP4A2, FNDC7, REEP6, EFNA3,
FBXO6, AP2M1, PPIF, GALNS, PHACTR1, MTERF1, DUS1L, EIF4G1, FBF1, PDK1, AURKA, DSCAM, SPNS3, CHSY3, ESRP1, SCFD2, RALBP1, HP1BP3, PBRM1, SLC17A5, BPIFB6, AFF3, ARHGAP22, ZBTB34, LRFN4,
FAM120A, SMC2, NDST2, RIN2, ASPG, NCSTN, KIAA0319, EID3, NOPCHAP1, CPN1, MATCAP2, SNTG1, PTGES3, TXNDC9, HEATR1, UBE2V1, ATP10B, RBL1, EVC, TLR1, RABIF, RAP2C, GTF2H1, EVI2B, MC4R,
SMG9, RPS6KA6, PPP1R35, DPF1, FASTKD5, RNF207, RBM3, USH1C, EPHA10, MARF1, THPO, GPR68, PRPF38A, KRT23, EFNA1, TSPO2, GET3, LYG1, LPIN3, ANO4, SECISBP2L
